Organism: Drosophila melanogaster
Source: FlyEnrichr library GO Biological Process GeneRIF Predicted zscore
Set type: genes predicted for the term from their co-expression with genes already linked to it

Genes (68):
AGO1 brat Bruce chif DCP2 Dhc64C DIP2 dlp dom Dys E(bx) east EcR enok fs(1)h Fs(2)Ket fwd Girdin gukh hang Ino80 jing jvl kis klar
kug lilli Lrrk mahe mask Mi-2 Mrtf N nej Nf1 Nipped-A Nup153 Nup358 osa PDZ-GEF PlexA PlexB Polr2A pon Psi psq Ptp4E pyd RhoGEF2 rictor
rno Rok sdk Sec16 Set8 shg skd spen stau stx tay Tnks Tollo mTor Ubr3 wde Wnt5 zld

Set: IMP metabolic process (GO:0046040)
